# NFATC3 (nuclear factor of activated T cells 3) (part 1 of 2)

Organism: Homo sapiens
Source: GTRD 20.06
Method: at least one ChIP-seq meta-cluster of the factor in the promoter, -1000 to +100 bp from the transcription start site

Bound genes (4814):
5S_rRNA, A2ML1, AAAS, AADAT, AAGAB, AAR2, AARS1, AARS2, AASDH, ABCA17P, ABCA3, ABCB7, ABCC4, ABHD17B, ABHD17C, ABHD2, ABHD3, ABI2, ABL2, ABT1, ABTB3, AC002310.2, AC004895.1, AC004908.2, AC004943.3,
AC005280.1, AC005486.1, AC005537.1, AC005696.1, AC005740.4, AC005972.1, AC005972.3, AC006581.1, AC006974.2, AC007384.1, AC007601.2, AC007881.3, AC007923.1, AC008443.4, AC008760.2, AC009133.4, AC009145.2, AC009403.2, AC009961.1, AC010530.1, AC010654.1, AC010969.1, AC011445.2, AC011450.1, AC011468.5,
AC012213.4, AC012409.3, AC012485.1, AC013565.3, AC015849.2, AC015908.4, AC016257.1, AC016738.1, AC016831.1, AC017083.1, AC017104.3, AC018755.1, AC020658.3, AC020658.4, AC020765.2, AC020922.4, AC020978.6, AC021134.1, AC022001.2, AC022079.2, AC022098.4, AC022146.2, AC022188.1, AC022509.4, AC022784.6,
AC024651.2, AC025287.2, AC025580.3, AC025766.1, AC026191.1, AC026202.2, AC027307.1, AC034102.3, AC040174.1, AC051619.8, AC062015.1, AC063948.1, AC064807.3, AC068205.2, AC068389.2, AC069185.1, AC073263.2, AC073508.3, AC074050.2, AC079305.3, AC079801.1, AC080075.1, AC083880.1, AC084809.1, AC087190.2,
AC090023.2, AC090617.1, AC091180.4, AC091212.1, AC091564.6, AC092171.4, AC092944.1, AC093152.1, AC093249.2, AC093503.1, AC096536.2, AC096564.2, AC097534.1, AC097641.2, AC098850.2, AC098934.4, AC103591.3, AC103691.1, AC103724.3, AC103952.1, AC104365.3, AC104695.4, AC104819.3, AC106744.1, AC106873.1,
AC108136.1, AC109347.2, AC110769.2, AC112236.2, AC114956.1, AC114956.3, AC118553.1, AC123595.2, AC126121.2, AC127459.1, AC132872.1, AC133550.3, AC133552.5, AC135050.5, AC135178.4, AC136431.1, AC137630.3, AC142472.1, AC145207.2, AC145285.3, AC233266.2, AC243585.2, AC244517.11, AC245014.1, AC245052.1,
AC253536.6, ACAA1, ACADM, ACAT2, ACBD4, ACKR3, ACO2, ACOT7, ACOX3, ACSBG1, ACTB, ACTG1, ACTG1P25, ACTL6A, ACTL6B, ACTR3, ACTR8, ACVR1, ACYP2, ADAM28, ADAM5, ADAM9, ADAMTS17, ADAMTS6, ADAMTSL5,
ADAP1, ADARB1, ADARB2, ADAT2, ADCY7, ADD3, ADGRE2, ADGRG7, ADGRL1, ADGRV1, ADIPOR1, ADIPOR2, ADNP, ADPRHL1, ADPRS, AEBP2, AF127936.1, AF129408.1, AF213884.3, AF230666.1, AFDN, AFF1, AFF3, AFG2A, AFG2B,
AGAP1, AGBL5, AGBL5-AS1, AGGF1P7, AGPAT3, AGPAT4, AGT, AHCYL2, AHDC1, AHI1, AHR, AHSG, AIDA, AIG1, AIRIM, AJUBA, AK2, AK3, AK5, AK6, AKAP10, AKAP13, AKAP19, AKAP2, AKAP7,
AKR1A1, AKR1B15, AKR1C1, AKR1E2, AL022157.1, AL023806.1, AL031123.2, AL034428.1, AL049796.1, AL109614.1, AL109811.4, AL118558.3, AL121845.4, AL133260.2, AL135818.1, AL135905.1, AL136090.1, AL136141.1, AL136309.4, AL137009.1, AL137060.3, AL137802.2, AL137856.1, AL138767.1, AL138831.1,
AL139035.1, AL157392.3, AL157400.5, AL157813.1, AL158211.3, AL158832.1, AL160004.1, AL160313.1, AL161421.1, AL161729.1, AL162171.1, AL163953.1, AL353604.1, AL353708.3, AL354707.1, AL354811.1, AL354919.2, AL355001.2, AL356488.2, AL357033.3, AL357314.1, AL358933.1, AL359636.1, AL360012.1, AL360270.3,
AL365295.1, AL391262.1, AL391422.2, AL391863.2, AL392172.1, AL445307.1, AL449266.1, AL451007.2, AL499627.2, AL596202.1, AL606970.2, AL627171.1, AL645608.8, AL683813.1, AL731537.2, AL731577.2, ALAD, ALDH1A2, ALDH5A1, ALDOC, ALG1, ALG10, ALG10B, ALG13, ALG3,
ALG5, ALG8, ALKAL2, ALKBH1, ALKBH3, ALPL, ALS2, AMD1, AMMECR1, AMN1, AMN1-AS1, AMPD3, ANAPC1, ANAPC13, ANGPTL4, ANGPTL8, ANK2, ANK3, ANKEF1, ANKFY1, ANKHD1, ANKHD1-DT, ANKHD1-EIF4EBP3, ANKMY2, ANKRA2,
ANKRD11, ANKRD13A, ANKRD19P, ANKRD28, ANKRD36, ANKRD36B, ANKRD36C, ANKRD46, ANKRD60, ANP32AP1, ANP32B, ANP32E, ANXA1, ANXA2, ANXA3, AOPEP, AP000769.2, AP001107.2, AP001107.3, AP001107.5, AP001189.5, AP001432.1, AP001437.1, AP001619.1, AP002478.2,
AP003680.1, AP005131.2, AP005329.2, AP005329.3, AP1AR, AP1B1P1, AP1G1, AP1G2, AP1S2, AP2S1, AP3B1, AP3M2, AP3S2, APBA1, APBA3, APBB2, APH1B, API5, APLF, APLP2, APOBEC3C, APOBEC3D, APOLD1, APOOL, APP,
APPL2, APTX, AQP7, AQR, ARCN1, AREG, ARFGEF2, ARHGAP1, ARHGAP17, ARHGAP18, ARHGAP31-AS1, ARHGEF1, ARHGEF12, ARHGEF2, ARID1A, ARID1B, ARID2, ARID4A, ARID5B, ARIH1, ARL1, ARL14EP, ARL15, ARL4A, ARL5A,
ARL6IP1, ARL6IP6, ARMC1, ARMCX2, ARMH3, ARMH4, ARPC1A, ARPC5, ARPC5L, ARRDC2, ARRDC4, ARSG, ARVCF, ASAH1, ASAP3, ASB1, ASB7, ASCC2, ASF1B, ASH1L, ASH2L, ASNSD1, ASPHD2, ASXL1, ATAD2,
ATAD3A, ATAD5, ATF2, ATF3, ATF4, ATF5, ATF7-NPFF, ATF7IP, ATF7IP2, ATG16L1, ATG5, ATL2, ATM, ATP1B2, ATP23, ATP2B1, ATP2C1, ATP5F1B, ATP5MC2, ATP5MC3, ATP5MF, ATP5MF-PTCD1, ATP5MJ, ATP6AP2, ATP6V0C,
ATP6V1D, ATP6V1G1P4, ATP8A1, ATP8B1-AS1, ATRN, ATRX, ATXN2L, AUP1, AURKAIP1, AUTS2, AVL9, AXDND1, AZIN1, AZIN2, B3GALT1-AS1, B3GAT3, B4GALT5, B4GALT6, B4GAT1, B4GAT1-DT, B9D1, BACE2, BAG3, BAG5, BAIAP2,
BAIAP2-DT, BANF1, BANK1, BANP, BAZ2A, BBC3, BBOX1, BBS1, BBS12, BBS4, BBX, BCAR3, BCAS4, BCDIN3D, BCHE, BCKDK, BCL2A1, BCL2L13, BCL2L2, BCL2L2-PABPN1, BCL9L, BCLAF1, BECN1, BFSP1, BICDL1,
BICRAL, BIN3, BIRC3, BIRC5, BIRC6, BIRC7, BKGD, BLCAP, BLMH, BLOC1S1, BLOC1S2, BLOC1S5, BLOC1S5-TXNDC5, BLOC1S6, BMERB1, BMF, BMI1, BMP2K, BMPR2, BMS1, BNIP1, BOD1, BOD1L1, BOK, BOP1,
BORA, BORCS5, BPGM, BPHL, BPTF, BRAF, BRCA1, BRD2, BRD7, BRD9P1, BRF2, BRIP1, BRIX1, BRMS1, BROX, BRPF1, BRPF3, BRSK2, BRWD1, BRWD1P3, BSCL2, BSG, BSN, BSN-DT, BTAF1,
BTD, BTG1, BTG3, BTK, BTN2A2, BUB3, BUD13, BUD13-DT, BX284668.6, BZW2, C11orf96, C11orf98, C12orf57, C13orf42, C14orf119, C17orf58, C17orf75, C18orf54, C19orf25, C19orf38, C19orf48P, C1D, C1GALT1, C1GALT1C1L, C1orf105,
C1orf74, C1QBP, C1QTNF6, C2, C21orf58, C21orf91, C22orf46P, C2CD4A, C2CD5, C2orf42, C2orf78, C3, C3orf86P, C5, C5orf34, C6orf120, C6orf52, C9, C9orf85, CA11, CA8, CAB39, CABIN1, CABLES2, CACHD1,
CACNA1A, CACNB2, CADM2, CAGE1, CALB1, CALCOCO1, CALM1, CALM2, CALM3, CALN1, CALR, CAMK2G, CAMKMT, CAMTA2, CANT1, CAP2, CAPN7, CAPN8, CAPRIN1, CAPS2, CARD16, CARD8, CARHSP1, CARHSP1-DT, CARMIL1,
CARS2, CASC3, CASP2, CASS4, CASTOR3P, CAV2-DT, CBFA2T2, CBLN2, CBLN3, CBX3, CBX3P2, CBX5, CC2D1A, CCAR2, CCDC107, CCDC121, CCDC127, CCDC13-AS2, CCDC137, CCDC138, CCDC144NL, CCDC150, CCDC174, CCDC25, CCDC43,
CCDC50, CCDC59, CCDC6, CCDC66, CCDC7, CCDC77, CCDC80, CCDC85C, CCDC86P2, CCDC88A, CCDC88B, CCDC9, CCDC92, CCDC93, CCDC97, CCL4, CCL5, CCN1, CCN2, CCNC, CCND3, CCNE1, CCNG1, CCNG2, CCNI,
CCNL2, CCNT1, CCPG1, CCR1, CCSER2, CCT4, CCT6A, CCT6P3, CCZ1, CCZ1P1, CD226, CD27-AS1, CD274, CD28, CD37, CD4, CD59, CD68, CD69, CD83P1, CDC16, CDC20, CDC20-DT, CDC23, CDC25C,
CDC26, CDC27, CDC40, CDC42SE1, CDC42SE2, CDC45, CDCA2, CDCA5, CDCA7, CDCA8, CDH23, CDH24, CDIP1, CDIPT, CDIPTOSP, CDK10, CDK11A, CDK11B, CDK13, CDK5R1, CDK5RAP1, CDK6, CDK8, CDKAL1, CDKL3,
CDKN1B, CDKN2AIP, CDKN2B, CDKN2C, CDR2, CDV3, CEACAM16-AS1, CEACAMP10, CEBPG, CEBPZOS, CELA2A, CELF1, CENPA, CENPBD1P, CENPC, CENPK, CENPP, CENPU, CENPW, CEP126, CEP128, CEP170, CEP192, CEP250, CEP44,
CEP57, CEP76, CEP95, CEPT1, CERS2, CERS6, CES1, CETN3, CETN3-AS1, CFAP157, CFAP20, CFAP276, CFAP298, CFAP298-TCP10L, CFAP36, CFAP43, CFAP53, CFAP69P1, CFD, CFL1, CFL2, CGB1, CGN, CHAC1, CHAC2,
CHCHD1, CHCHD2, CHCHD3, CHCHD5, CHCHD7, CHCT1, CHD1L, CHD2, CHI3L2, CHMP1B, CHMP2A, CHMP3, CHMP4A, CHMP4B, CHMP7, CHRNA1, CHRNA2, CHRNA6, CHRNA7, CIAO1, CIAPIN1, CIB1, CIRBP, CISD1, CISD3,
CITED2, CITED4, CKAP2L, CKAP5, CKMT2-AS1, CLASP1, CLCC1, CLEC16A, CLEC17A, CLEC2D, CLEC4C, CLECL1P, CLGN, CLIC4, CLIP1, CLMN, CLN3, CLP1, CLPTM1, CLPX, CLTA, CLTC, CLUH, CMBL, CMC1,
CMPK2, CMTM3, CNBD2, CNDP2, CNIH2, CNN2, CNOT1, CNOT7, CNOT8, CNP, CNPPD1, CNPY3, CNPY4, CNTNAP2, CNTRL, COA1, COA6, COA6-AS1, COA7, COA8, COBLL1, COG1, COG3, COG4, COIL,
COL1A1, COL23A1, COL6A4P1, COL8A2, COMMD1, COMMD10, COMMD2, COMMD3, COMMD4, COPB1, COPE, COPG2, COPRS, COPS4, COPS5, COPS7B, COPZ1, COQ10B, COQ2, COQ4, COQ9, CORO6, COX16, COX17, COX20,
COX5A, COX6B1, COX7A2, CP, CPAMD8, CPAP, CPB2-AS1, CPEB4, CPED1, CPLANE1, CPLANE2, CPLX1, CPNE1, CPPED1, CPS1, CPSF4, CR2, CRACD, CRADD, CRAMP1, CREB1, CREB3L3, CREBRF, CREBZF, CREG1,
CRELD1, CREM, CRIM1, CRISP2, CRK, CRLF1, CRLF2, CRLS1, CROCCP2, CRPPA-AS1, CRTC1, CRTC2, CRYM, CSKMT, CSNK1D, CSNK1E, CSNK1G3, CSNK2A1, CSNK2A2, CSNK2B, CSRNP2, CSRNP3, CST12P, CSTF2T, CSTPP1,
CTDNEP1, CTDSPL2, CTIF, CTNNA2, CTNNA3, CTNNB1, CTNND1, CTSA, CTSB, CTSZ, CTTN, CUL2, CUX1, CWC15, CWC25, CWC27, CWF19L1, CXCL16, CXCR3, CYCS, CYP27A1, CYP2C18, CYP2E1, CYP51A1, CYP51A1-AS1,
CYSRT1, CYSTM1, CYTH1, CYTIP, DAAM1, DAB2, DAD1, DALRD3, DAXX, DBF4B, DBNDD2, DCAF10, DCAF11, DCAF5, DCAF6, DCAKD, DCBLD1, DCBLD2, DCDC1, DCP2, DCTN1, DCTN3, DCUN1D3, DCXR, DCXR-DT,
DDB1, DDIT3, DDIT4-AS1, DDR1, DDR2, DDX1, DDX17, DDX19B, DDX21, DDX31, DDX39B, DDX39B-AS1, DDX3X, DDX49, DDX5, DDX50, DDX51, DDX54, DDX55, DEF8, DEK, DEMA1, DENND2B, DENND2D, DENND4B,
DENND4C, DENND5B-AS1, DEPDC1B, DEPP1, DERL2, DESI1, DGKE, DGUOK, DHFR, DHFR2, DHPS, DHRS1, DHRS2, DHX32, DHX36, DIDO1, DIMT1, DIPK1A, DIRC3, DLAT, DLG5, DLGAP1-AS6, DLGAP4-AS1, DLST, DMAP1,
DMXL2, DNA2, DNAAF1, DNAAF10, DNAAF6, DNAAF9, DNAH14, DNAH3, DNAI4, DNAJA1, DNAJB1, DNAJB12, DNAJB3, DNAJB4, DNAJC11, DNAJC14, DNAJC19, DNAJC2, DNAJC21, DNAJC24, DNAJC4, DNAJC9-AS1, DNAL1, DNER, DNHD1,
DNM2, DNMT3A, DOCK2, DOCK3, DOCK6, DOCK7-DT, DOCK8, DOHH, DOLPP1, DPF3, DPP9, DPY19L2P2, DPY19L4, DPY30, DPYD, DR1, DRAM2, DRC3, DRC8, DRC9, DST, DSTYK, DTD2, DTHD1, DTNB,
DTWD1, DTWD2, DUS3L, DUSP1, DUSP14, DUSP15, DUSP16, DUSP2, DUSP3, DYNC1I2, DYNC2I1, DYNLL1, DYNLT1, DYNLT2, DYRK1A, DYSF, E2F6, E2F7, E4F1, EAF1, EAPP, EARS2, EBAG9, EBLN3P, EBP,
ECD, ECE1, ECE2, ECHDC1, ECI2, ECI2-DT, ECT2, EDEM1, EED, EEF1A1, EEF1D, EEF1E1, EEF1G, EEF2, EEFSEC, EEIG2, EFCAB13, EFCAB7, EFEMP2, EFHB, EFHC1, EFHD2, EGFL7, EGR1, EGR2,
EHBP1, EHMT1, EID1, EIF1, EIF1AD, EIF1AX, EIF1AY, EIF1B, EIF2A, EIF2B3, EIF2S1, EIF2S2, EIF3B, EIF3D, EIF3E, EIF3F, EIF3H, EIF4A1, EIF4A2, EIF4B, EIF4G2, EIF5, EIF6, ELAC2, ELAPOR1,
ELK3, ELK4, ELL, ELL3, ELOVL5, ELP3, ELP5, EMC3, EMC7, EME1, EMILIN2, EML1, EML4, EML5, EMX1, ENC1, ENHO, ENO1, ENO1-AS1, ENPP1, ENPP3, ENSG00000004866, ENSG00000105793, ENSG00000105889, ENSG00000115239,
ENSG00000116957, ENSG00000120709, ENSG00000122043, ENSG00000124224, ENSG00000132832, ENSG00000139323, ENSG00000145391, ENSG00000151327, ENSG00000154874, ENSG00000158169, ENSG00000159712, ENSG00000167774, ENSG00000167807, ENSG00000170919, ENSG00000174840, ENSG00000176700, ENSG00000180385, ENSG00000181222, ENSG00000186301, ENSG00000187172, ENSG00000188002, ENSG00000196096, ENSG00000200488, ENSG00000201308, ENSG00000203546,
ENSG00000203761, ENSG00000204685, ENSG00000205534, ENSG00000205794, ENSG00000206702, ENSG00000206828, ENSG00000213126, ENSG00000213148, ENSG00000213707, ENSG00000213904, ENSG00000214460, ENSG00000214559, ENSG00000214796, ENSG00000214869, ENSG00000215067, ENSG00000215120, ENSG00000215154, ENSG00000215311, ENSG00000215317, ENSG00000215790, ENSG00000215909, ENSG00000216439, ENSG00000216775, ENSG00000217488, ENSG00000217643,
ENSG00000217801, ENSG00000218048, ENSG00000218980, ENSG00000219368, ENSG00000220256, ENSG00000220924, ENSG00000221031, ENSG00000221891, ENSG00000223419, ENSG00000223508, ENSG00000223635, ENSG00000223725, ENSG00000223745, ENSG00000223803, ENSG00000223804, ENSG00000223831, ENSG00000224078, ENSG00000224080, ENSG00000224157, ENSG00000224467, ENSG00000224647, ENSG00000224786, ENSG00000225259, ENSG00000225446, ENSG00000225760,
ENSG00000225806, ENSG00000225885, ENSG00000225969, ENSG00000225975, ENSG00000226043, ENSG00000226314, ENSG00000226355, ENSG00000226386, ENSG00000226435, ENSG00000226441, ENSG00000226853, ENSG00000227036, ENSG00000227175, ENSG00000227685, ENSG00000227706, ENSG00000227775, ENSG00000227946, ENSG00000228043, ENSG00000228044, ENSG00000228283, ENSG00000228288, ENSG00000228293, ENSG00000228327, ENSG00000228499, ENSG00000228506,
ENSG00000228616, ENSG00000228624, ENSG00000228791, ENSG00000228835, ENSG00000229068, ENSG00000229204, ENSG00000229388, ENSG00000229947, ENSG00000229988, ENSG00000230021, ENSG00000230258, ENSG00000230284, ENSG00000230400, ENSG00000230530, ENSG00000230641, ENSG00000230695, ENSG00000231154, ENSG00000231441, ENSG00000231655, ENSG00000231802, ENSG00000231976, ENSG00000232493, ENSG00000232504, ENSG00000232713, ENSG00000233098,
ENSG00000233170, ENSG00000233203, ENSG00000233264, ENSG00000233327, ENSG00000233396, ENSG00000233626, ENSG00000233656, ENSG00000233825, ENSG00000234036, ENSG00000234142, ENSG00000234174, ENSG00000234509, ENSG00000234626, ENSG00000234816, ENSG00000235079, ENSG00000235105, ENSG00000235214, ENSG00000236121, ENSG00000236269, ENSG00000236318, ENSG00000236643, ENSG00000236944, ENSG00000237265, ENSG00000237398, ENSG00000237522,
ENSG00000237586, ENSG00000237637, ENSG00000237643, ENSG00000237753, ENSG00000237947, ENSG00000238045, ENSG00000238123, ENSG00000238279, ENSG00000239985, ENSG00000239995, ENSG00000240180, ENSG00000240652, ENSG00000241162, ENSG00000241228, ENSG00000241416, ENSG00000241754, ENSG00000242162, ENSG00000242358, ENSG00000243024, ENSG00000243307, ENSG00000244153, ENSG00000244513, ENSG00000244573, ENSG00000244619, ENSG00000244879,
ENSG00000245322, ENSG00000245694, ENSG00000245750, ENSG00000245768, ENSG00000245904, ENSG00000245958, ENSG00000246250, ENSG00000246263, ENSG00000246982, ENSG00000248235, ENSG00000248275, ENSG00000248587, ENSG00000248861, ENSG00000248884, ENSG00000248930, ENSG00000248993, ENSG00000249112, ENSG00000249359, ENSG00000249572, ENSG00000249795, ENSG00000250061, ENSG00000250222, ENSG00000250299, ENSG00000250725, ENSG00000250966,
ENSG00000251111, ENSG00000251131, ENSG00000251209, ENSG00000251301, ENSG00000251317, ENSG00000251604, ENSG00000252192, ENSG00000253320, ENSG00000253364, ENSG00000253552, ENSG00000253563, ENSG00000253603, ENSG00000253954, ENSG00000254363, ENSG00000254483, ENSG00000254635, ENSG00000254638, ENSG00000254678, ENSG00000254692, ENSG00000254699, ENSG00000254706, ENSG00000254779, ENSG00000254791, ENSG00000254929, ENSG00000255139,
ENSG00000255144, ENSG00000255198, ENSG00000255292, ENSG00000255432, ENSG00000255507, ENSG00000255508, ENSG00000255513, ENSG00000255568, ENSG00000255966, ENSG00000256500, ENSG00000256632, ENSG00000256646, ENSG00000256837, ENSG00000257065, ENSG00000257135, ENSG00000257155, ENSG00000257221, ENSG00000257355, ENSG00000257379, ENSG00000257512, ENSG00000257800, ENSG00000258017, ENSG00000258101, ENSG00000258125, ENSG00000258285,
ENSG00000258311, ENSG00000258325, ENSG00000258457, ENSG00000258571, ENSG00000258790, ENSG00000258924, ENSG00000258957, ENSG00000259003, ENSG00000259054, ENSG00000259060, ENSG00000259132, ENSG00000259215, ENSG00000259316, ENSG00000259354, ENSG00000259358, ENSG00000259425, ENSG00000259522, ENSG00000259595, ENSG00000259784, ENSG00000259788, ENSG00000259827, ENSG00000259848, ENSG00000260170, ENSG00000260249, ENSG00000260302,
ENSG00000260342, ENSG00000260404, ENSG00000260451, ENSG00000260519, ENSG00000260526, ENSG00000260572, ENSG00000260669, ENSG00000260688, ENSG00000260714, ENSG00000260729, ENSG00000260735, ENSG00000260774, ENSG00000260778, ENSG00000260905, ENSG00000260927, ENSG00000261029, ENSG00000261130, ENSG00000261423, ENSG00000261471, ENSG00000261832, ENSG00000261886, ENSG00000262001, ENSG00000262633, ENSG00000262810, ENSG00000263020,
ENSG00000263063, ENSG00000263293, ENSG00000263627, ENSG00000263809, ENSG00000263884, ENSG00000264193, ENSG00000264488, ENSG00000264538, ENSG00000264772, ENSG00000264920, ENSG00000265125, ENSG00000265313, ENSG00000265451, ENSG00000265818, ENSG00000266364, ENSG00000266969, ENSG00000267001, ENSG00000267047, ENSG00000267059, ENSG00000267140, ENSG00000267265, ENSG00000267280, ENSG00000267287, ENSG00000267335, ENSG00000267422,
ENSG00000267518, ENSG00000267532, ENSG00000267591, ENSG00000267676, ENSG00000267990, ENSG00000268107, ENSG00000268266, ENSG00000268400, ENSG00000268804, ENSG00000268975, ENSG00000268992, ENSG00000269590, ENSG00000269761, ENSG00000269921, ENSG00000270084, ENSG00000270269, ENSG00000270330, ENSG00000270435, ENSG00000270614, ENSG00000270753, ENSG00000270858, ENSG00000270890, ENSG00000270982, ENSG00000271040, ENSG00000271099,
ENSG00000271361, ENSG00000271418, ENSG00000271849, ENSG00000271888, ENSG00000271889, ENSG00000272384, ENSG00000272524, ENSG00000272562, ENSG00000272693, ENSG00000272752, ENSG00000272994, ENSG00000273004, ENSG00000273015, ENSG00000273189, ENSG00000273217, ENSG00000273257, ENSG00000273269, ENSG00000273272, ENSG00000273345, ENSG00000273432, ENSG00000273537, ENSG00000273571, ENSG00000273596, ENSG00000273734, ENSG00000274397,
ENSG00000274430, ENSG00000274760, ENSG00000274775, ENSG00000275011, ENSG00000275198, ENSG00000275294, ENSG00000275875, ENSG00000275945, ENSG00000275958, ENSG00000276302, ENSG00000276784, ENSG00000276805, ENSG00000277072, ENSG00000277108, ENSG00000277444, ENSG00000277502, ENSG00000278050, ENSG00000278077, ENSG00000278144, ENSG00000278498, ENSG00000278773, ENSG00000278861, ENSG00000278944, ENSG00000278962, ENSG00000279119,
ENSG00000279306, ENSG00000279347, ENSG00000279368, ENSG00000279570, ENSG00000279576, ENSG00000279584, ENSG00000279591, ENSG00000279602, ENSG00000279660, ENSG00000279691, ENSG00000279809, ENSG00000279865, ENSG00000279879, ENSG00000279901, ENSG00000279905, ENSG00000279957, ENSG00000280040, ENSG00000280161, ENSG00000280326, ENSG00000280365, ENSG00000280403, ENSG00000280426, ENSG00000280530, ENSG00000280734, ENSG00000280890,
ENSG00000280893, ENSG00000281010, ENSG00000281311, ENSG00000281566, ENSG00000282024, ENSG00000282218, ENSG00000282742, ENSG00000282836, ENSG00000282988, ENSG00000283005, ENSG00000283156, ENSG00000283263, ENSG00000283321, ENSG00000283352, ENSG00000283430, ENTPD2, ENTPD3-AS1, ENTPD6, ENTREP1, EOGT, EOLA1, EOLA1-DT, EP300, EPAS1, EPB41,
EPB41L4B, EPB41L5, EPC1, EPCIP-AS1, EPHX4, EPM2A, EPM2A-DT, EPM2AIP1, EPOR, ERCC1, ERCC6L2, ERCC6L2-AS1, ERH, ERI2, ERMAP, ERMARD, ERMP1, ERVE-5, ESCO2, ESR2, ESRRB, ESYT1, ESYT2, ETAA1, ETFA,
ETFBKMT, ETFDH, ETHE1, ETS1, ETS2, EVI5L, EVL, EXD2, EXOC1, EXOC4, EXOSC1, EXOSC3, EXOSC6, EXOSC8, EXOSC9, EXT1, EXTL2, EXTL3-AS1, EYA3, FAABTP, FABP5P5, FADS1, FAH, FALEC, FAM117A,
FAM133B, FAM135A, FAM138E, FAM13A, FAM149B1, FAM151B-DT, FAM162A, FAM167A-AS1, FAM174B, FAM178B, FAM185A, FAM194C, FAM204CP, FAM20A, FAM20B, FAM217B, FAM21EP, FAM227B, FAM228A, FAM228B, FAM241B, FAM50B, FAM76B, FAM86C2P, FAM86JP,
FAM89A, FAM8A1, FANCA, FANK1, FAR1, FAR2P2, FARSA, FASN, FASTKD1, FBRSL1, FBXL12, FBXL14, FBXO24, FBXO30, FBXO33, FBXO34, FBXO34-AS1, FBXO36, FBXO45, FBXO48, FBXO8, FBXO9, FBXW7, FCHSD2, FCRL5,
FDFT1, FDX2, FEM1B, FERRY3, FGF13, FH, FHL3, FIRRE, FIRRM, FIS1, FKBP3, FKBP4, FKBP5, FLAD1, FLJ46284, FLNC, FLT3LG, FMC1-LUC7L2, FN1, FN3KRP, FNDC3A, FNIP1, FO704657.1, FOCAD, FOS,
FOSB, FOXA1, FOXA2, FOXJ3, FOXK1, FOXN3, FOXO3, FOXP1, FOXQ1, FRA10AC1, FRAT1, FREM1, FRG1, FRG1-DT, FRMD4B, FRY, FSCN1, FST, FSTL4, FTCD, FTL, FUS, FUZ, FXN, FYN,
FYTTD1, FZD1, FZD9, G2E3, G3BP1, G3BP2, G6PD, GABARAP, GABPB1, GABPB2, GABRB3, GABRE, GACAT1, GADD45A, GADD45B, GADD45G, GALK1, GALNT11, GALNT17, GALNT2, GALNT8, GANAB, GANC, GAPDH, GAREM1,
GARNL3, GART, GAS5, GATA5, GATAD2B, GATB, GATC, GATM, GBA1, GBE1, GBP5, GCC2-AS1, GCFC2, GCLC, GCLM, GCNT2, GDA, GDAP1, GDAP1L1, GDF11, GDF15, GDF5, GDI1, GDPD1, GDPGP1,
GEMIN2, GEMIN6, GET1, GFI1B, GFM2, GGA1, GGCT, GGPS1, GHET1, GIGYF2, GIHCG, GIN1, GINS1, GINS3, GIRGL, GLE1, GLI1, GLIPR2, GLIS2, GLS, GLUD1P2, GLUL, GLYCTK, GMFB, GMNN,
GMPR, GNA13, GNAO1, GNAO1-DT, GNAS, GNB1L, GNB2, GNG7, GNL1, GOLGA3, GOLGA8B, GOLPH3L, GOLT1B, GORASP1, GOSR1, GOSR2, GOT1, GOT1-DT, GP6, GPANK1, GPATCH3, GPBP1, GPBP1L1, GPHN, GPHRA,
GPHRB, GPN1, GPNMB, GPR107, GPR146, GPR155, GPR160, GPR162, GPR18, GPSM1, GPT2, GPX1, GPX2, GRASLND, GRB7, GRIK1-AS3, GRIK4, GRIPAP1, GRK2, GSAP, GSK3B-DT, GSKIP, GSN, GSPT1, GSS,
GSTA4, GSTCD, GSTM2, GSTM3, GSTM4, GTF2A1, GTF2A1-AS1, GTF2A2, GTF2B, GTF2H2C, GTF2H4, GTF2I, GTF2IP12, GTF3C2-AS2, GTF3C3, GTPBP4, GUSB, GUSBP1, GYPB, GYPE, GZF1, H1-10, H1-2, H1-3, H1-4,
H1-5, H2AC1, H2AC10P, H2AC11, H2AC12, H2AC13, H2AC14, H2AC15, H2AC16, H2AC17, H2AC20, H2AC21, H2AC25, H2AC4, H2AC6, H2AC7, H2AC8, H2AJ, H2AX, H2AZ1, H2AZ2, H2AZ2-DT, H2BC1, H2BC10, H2BC11,
H2BC12, H2BC13, H2BC14, H2BC15, H2BC16P, H2BC17, H2BC18, H2BC21, H2BC26, H2BC3, H2BC4, H2BC5, H2BC6, H2BC7, H2BC8, H2BC9, H3-3A, H3-3B, H3C1, H3C10, H3C11, H3C12, H3C13, H3C4, H3C6,
H3C7, H4C11, H4C12, H4C13, H4C16, H4C2, H4C3, H4C4, H4C5, H4C6, H4C8, H6PD, HAAO, HACE1, HACL1, HAPSTR1, HAUS2, HAUS4, HAUS8, HBD, HBE1, HBG1, HBG2, HBP1, HBS1L,
HCFC1R1, HDAC11, HDAC2, HDAC4, HDAC4-AS1, HDAC5, HDAC7, HDAC8, HDDC2, HDDC3, HDGFL1, HDGFL2, HDLBP, HEATR5A, HEATR5A-DT, HECTD1, HECTD2, HECW1, HELLS, HELQ, HELZ, HEMK1, HENMT1, HERC4, HERC5,
HERPUD1, HES1, HEXA, HEXA-AS1, HEXB, HEXD, HEXIM1, HIBCH, HIGD1B, HIGD2B, HIKESHI, HINFP, HINT3, HIST1H3B, HIVEP2, HLA-A, HLA-C, HLA-DMA, HLA-DMB, HLA-DPA1, HLA-DRA, HLA-DRB1, HLA-E, HLTF-AS1, HMG20A,
HMGA1, HMGB1, HMGB2, HMGCL, HMGN2, HMGN4, HMGXB3, HMGXB4, HNF1B, HNRNPA1, HNRNPA2B1, HNRNPA3, HNRNPAB, HNRNPDL, HNRNPF, HNRNPH1, HNRNPH3, HNRNPL, HNRNPM, HNRNPR, HNRNPU, HNRNPUL1, HOMER1, HOMEZ, HOXA4,
HOXA6, HOXB9, HOXC-AS2, HP1BP3, HPS3, HPS4, HRC, HS3ST5, HS6ST1, HSD11B1L, HSD52, HSDL1, HSF1, HSF4, HSP90AA1, HSP90AB1, HSP90B1, HSPA13, HSPA1A, HSPA1B, HSPA1L, HSPA5, HSPA5-DT, HSPA6, HSPA8,
HSPA9, HSPB1, HSPBP1, HSPD1, HSPE1, HSPE1-MOB4, HTR7, HTRA1, HTRA2, HUS1, HUWE1, HYAL2, HYCC2, HYOU1, HYPK, IBA57-DT, IBTK, ICA1, ICA1L, ICAM1, ICE2, ID1, ID2, ID2-AS1, ID3,
IDE, IDH1, IDH1-AS1, IDH3B, IDNK, IER3, IER5, IER5L, IFI27L2, IFI35, IFIT3, IFNA2, IFRD1, IFT56, IGF2BP3, IGFALS, IGFBP1, IGFL2-AS1, IGHMBP2, IGHV3-23, IGLV4-69, IK, IKBKG, IKZF1, IKZF3
